# CEBPG (CCAAT enhancer binding protein gamma)

Organism: Homo sapiens
Source: ChEA3 tissue library, urinary
Content: genes co-expressed with the factor in samples of this tissue

Co-expressed genes (300):
MTHFD2, ASNS, XPOT, MARS1, TARS1, UBA2, ZNF146, AEN, TXLNG, RPF2, TSR1, PDCD2L, YARS1, PHKA1, DHX33, ULBP1, SARS1, PDCD2, ELOVL4, FGF21, MCMBP, PIGW, DDX21, SCML1, BUB3,
LARS1, TFAM, SLC1A5, ENTR1, CHAC1, UTP18, BRIX1, ZUP1, PPA1, ZBTB33, SESN2, PMAIP1, C1QBP, NOP2, SCML2, PDCD5, SHMT2, RBBP7, HEATR6, EID2, GTF2H3, C6orf120, GARS1, NOL11, UCK2,
FBL, ETF1, NEUROG2, RPAP3, EIF4EBP1, PCGF6, ZBTB39, RAE1, HSF2, SMOC1, TWNK, ABCB10, WDR3, XPO5, PM20D2, EME1, TTK, GEMIN4, ASNSP1, ISL2, PSMD8, NDC1, C10orf88, CDCA7, RPL4,
EXOSC5, SLC35F1, CDK1, TIMM8A, SRPK1, SMG8, GLO1, TAF9, TMEM69, POLR3D, RAN, CDC7, PUS7, MTHFD1L, PRIM1, HSPA9, LTV1, SAE1, OLA1, PSMD12, LINC02693, MASTL, GNL2, CENPQ, ZMYND19,
FANCI, NOLC1, DESI2, NPTX1, CCT4, DCLRE1A, ABCE1, TCOF1, EIF3B, SLC7A1, ZNF30, ZWILCH, ADNP2, IL17D, PRDX4, CCDC43, NEMP1, IARS1, EIF2S1, GTPBP4, SNRPB, TDG, NLE1, RFC3, SENP3,
COPS3, KPNB1, PHGDH, DKC1, NUP88, CCNE1, CCT7, RP11-564D11.3, TOPBP1, LRR1, DDX20, PRDM13, LIN9, LBR, TAF5, TRIM9, KATNA1, EIF2S2, ZNF749, RCC2, MIS12, CENPH, NSUN2, PRELID3B, RFC5,
GTF3C4, MCM6, RPS19, ZBED4, MAK16, WNT10B, PCMT1, TCP1, YARS2, OCRL, WRAP73, RINT1, IRAK1, ELOVL2, MYBBP1A, KMT5A, SMC1A, ZNF473, BLM, NKRF, YRDC, EPRS1, AAGAB, TAF4B, CCT5,
SYNCRIP, XTBD1, HPRT1, WDR43, RIOK1, INTS7, AIRIM, IQCB1, GDAP1L1, SAAL1, DEPDC1, MCM3, CNIH4, FBXO45, NPPC, HASPIN, SEC63, WDR5, ZNF45, CNIH1, TIPIN, PTPN11, CTPS1, PSMC4, MCM7,
USP1, RPL36A, TRIM36, DCUN1D5, PPIL1, SUPT16H, FANCE, FIGNL1, CKAP2, NOC3L, NUP133, RAET1K, NEDD1, UBR7, DDIAS, RASL10B, CDK16, C9orf40, FARSB, MAD2L1, EIF1AX, TRIAP1, LHX2, SF3A3, EFTUD2,
ALKBH8, ZNF222, PRC1, RACK1, PRRT4, ZNF155, ORC1, ZFR, VRK1, YTHDF2, TIMELESS, POPDC3, STK26, DIMT1, PPAT, TOMM20, SLC35F2, PNMA2, CSE1L, KLHL23, KIF4A, VTA1, RRM1, USP39, RFXAP,
DDX50, PUSL1, MCM4, CCSAP, CCNJ, EIF3D, PAX3, EIF3I, DLX1, ADAM11, CKAP5, SDE2, CDCA4, DCLRE1B, POLE3, GRPEL2, RUMY4, PCNA, YBX3, RNF8, RNGTT, FAF2, EXO1, LIN28B, DTL,
TLCD3A, BEND4, KIF23, BTF3L4P2, PRMT3, ATF4, CDK5R1, SLC6A15, RLIG1, RAD1, RAD51AP1, MSH6, CDC23, RHBDL3, RFC4, RPP40, SLFN11, UBE2S, GEMIN5, SOCS4, SP9, ESPL1, BYSL, PPP1CC, ZNF416
